Organism: Xenopus tropicalis
Source: Alliance of Genome Resources disease annotations
Evidence codes: IEA electronic annotation

Associated genes (6):
- ercc6 (excision repair cross-complementation group 6): implicated via orthology, IEA based on ERCC6 (Hsa), Ercc6 (Mmu), csb-1 (Cel), ercc6 (Dre)
- ercc5 (excision repair cross-complementation group 5): implicated via orthology, IEA based on RAD2 (Sce)
- ercc4 (excision repair cross-complementation group 4): implicated via orthology, IEA based on xpf-1 (Cel)
- ercc3 (excision repair cross-complementation group 3): implicated via orthology, IEA based on SSL2 (Sce), hay (Dme)
- ercc2 (excision repair cross-complementation group 2): implicated via orthology, IEA based on RAD3 (Sce), Xpd (Dme)
- ercc8 (excision repair cross-complementation group 8): implicated via orthology, IEA based on ERCC8 (Hsa), Ercc8 (Mmu), csa-1 (Cel)

Further genes annotated to more specific terms (1):
ercc1

Disease: Cockayne syndrome
A syndrome that is characterized by an abnormally small head size (microcephaly), a failure to gain weight and grow at the expected rate (failure to thrive) leading to very short stature, and delayed development.
Identifier: DOID:2962
Synonyms: Cockayne's syndrome; Dwarfism-Retinal Atrophy-Deafness Syndrome; Neill-Dingwall syndrome; Progeria Like Syndrome; Progeria-Like Syndromes; progeroid nanism
Parent terms: is a autosomal recessive disease; is a syndrome; is a Nervous System Heredodegenerative Disorders; is a Multiple Abnormalities; is a Dwarfism
Child terms with annotated genes: XFE progeroid syndrome (2); Cockayne syndrome A (1); Cockayne syndrome B (1); cerebrooculofacioskeletal syndrome (4)
